# increased energy charge

Organism: Schizosaccharomyces pombe
Source: PomBase single-locus phenotype annotations

A cell phenotype observed in the vegetative growth phase of the life cycle in which a cell's energy charge higher than normal. Energy charge is a measure of energy available to the cell, as reflected in the ATP-ADP-AMP balance and defined as (ATP + 1/2 ADP)/(AMP + ADP + ATP).

Genes whose perturbation gives this phenotype (1):
- pyk1 (pyruvate kinase): pyk1-T343A (amino_acid_mutation, Not assayed or wild type, Substance quantification) PMID:32319721; pyk1-T343A (amino_acid_mutation, Not assayed or wild type, Substance quantification) PMID:37164017

Identifier: FYPO:0007368
Parent terms: is a abnormal vegetative cell phenotype
